# MP_INCREASED_SPHINGOSINE_LEVEL

Organism: Mus musculus
Source: MSigDB 2026.2.Mm, Mammalian Phenotype Ontology

increased concentrations of sphingosine, an 18-carbon amino alcohol with an unsaturated hydrocarbon chain, which forms a primary part of sphingolipids, a class of cell membrane lipids that include sphingomyelin, an important phospholipid

Members (5):
- Acer3 (alkaline ceramidase 3)
- Asah1 (N-acylsphingosine amidohydrolase 1)
- Mfsd2b (MFSD2 lysolipid transporter B, sphingolipid)
- Nipal4 (NIPA-like domain containing 4)
- Ormdl3 (ORM1-like 3 (S. cerevisiae))

Exact source: MP:0020116
